# SRCAP

Organism: Homo sapiens
Source: Enrichr library BioPlex 2017
Set type: proteins that physically interact with the named protein or belong to its complex
Resource: http://bioplex.hms.harvard.edu/

Genes (10):
- ACTBL2 (actin beta like 2)
- ACTR6 (actin related protein 6)
- CARD8 (caspase recruitment domain family member 8)
- H2BC1 (H2B clustered histone 1)
- NFATC2IP (nuclear factor of activated T cells 2 interacting protein)
- P4HA3 (prolyl 4-hydroxylase subunit alpha 3)
- QPRT (quinolinate phosphoribosyltransferase)
- RUVBL1 (RuvB like AAA ATPase 1)
- RUVBL2 (RuvB like AAA ATPase 2)
- YEATS4 (YEATS domain containing 4)
